Pathway: citalopram pharmacodynamics pathway
Species: Homo sapiens
Database: Rat Genome Database Pathway Ontology annotations
Description: The pathway of citalopram-target interaction and of the biochemical or physiological responses to drug. The drug is used in the treatment of major depressive disorders and its effect results from selective inhibition of serotonin reuptake. Genetic variations can cause differences in the response of the organism to the drug.
Identifier: PW:0002118
Parent terms: is a citalopram drug pathway
Evidence codes: EXP inferred from experiment

Genes annotated directly: EXP from SMPDB (36):
ADRA1A, AOX1, ATP1A1, ATP1A2, ATP1A3, ATP1A4, ATP1B1, ATP1B2, ATP1B3, ATP1B4, CACNA1A, CACNA2D2, CACNB1, CHRNA4, CHRNB2, CYP2C19, CYP2D6, CYP3A7, DRD1, FXYD2, GRIN1, GRIN2A, GRIN3A, HTR1A, KCND2,
KCNIP2, MAOA, MAOB, OPRM1, PCSK2, POMC, SCN10A, SCN1B, SLC6A2, SLC6A3, SLC6A4
